# histone H4R3 demethylase activity

Organism: Caenorhabditis elegans
Source: Gene Ontology annotations
Aspect: molecular function
Evidence codes: IBA biological aspect of ancestor

Catalysis of the removal of the methyl group from a modified arginine residue at position 3 of the histone H4 protein. This is a dioxygenase reaction that is dependent on Fe(II) and 2-oxoglutarate.

Genes annotated directly (1):
- psr-1 (Bifunctional arginine demethylase and lysyl-hydroxylase psr-1;JmjC domain-containing protein): enables, IBA

Identifier: GO:0033749
Synonyms: histone demethylase activity (H4-R3 specific); histone H4-methyl-arginine-3 demethylase activity; histone H4R3me demethylase activity
Parent terms: is a 2-oxoglutarate-dependent dioxygenase activity; is a histone H4 demethylase activity
